Organism: Homo sapiens
Source: Orphanet rare diseases and associated genes

Associated genes (1):
- TP63 (tumor protein p63): disease-causing germline mutation(s), PMID:11462173

Disease: Limb-mammary syndrome
A rare, genetic, ectodermal dysplasia syndrome characterized by severe hand/foot anomalies, breast and/or nipple hypoplasia, and ectodermal dysplasia (principally teeth and nail anomalies). Cleft lip/palate may be variably present.
Identifier: ORPHA:69085
Parent terms: is a Ectrodactyly with and without other manifestations; is a EEC syndrome and related disorders; is a Deficient breast volume or number
